# NRK (Nik related kinase)

Organism: Homo sapiens
Source: KEA3, ARCHS4.coexp library
Content: genes co-expressed with the kinase across public RNA-seq samples

Co-expressed genes (300):
ABCC12, ACKR2, ADAM12, ADAMTS19, ADGRA3, ADGRL2, AGFG1, AGL, AGTR2, ALDOC, AMHR2, AMOT, ANO4, ARHGAP20, ARHGAP26, ARHGAP28, ARHGAP5, ARHGEF33, ATL2, ATP10D, ATP1B1, ATP1B4, BEND4, BMP1, BNC2,
BTBD8, CA8, CACNA1G, CACNA2D2, CALB1, CALML6, CAPN6, CASQ2, CAV3, CDS1, CEMIP2, CEP76, CGA, CGB3, CGB5, CGB7, CGB8, CHRNA3, CHRND, CIMIP2B, CLCN5, CLDN6, COBLL1, COL14A1, COL15A1,
COL21A1, COL3A1, COL4A2, COL6A6, CPM, CRIM1, CRLF1, CRYBG1, CRYBG2, CSH1, CSH2, CSHL1, CTNNB1, CTSL, CYB5A, CYP11A1, CYP11B1, CYP17A1, CYP19A1, CYP21A2, DAB2, DACT2, DAZL, DGKH, DIAPH2,
DLG5, DPP10, DPP4, DUSP9, EBI3, EGFL6, ELMOD1, ENDOU, EPAS1, EPHB4, ERVFRD-1, ERVV-2, ERVW-1, EXOC6B, EXTL2, FAM162B, FBLN1, FBN1, FBN2, FDX1, FERMT2, FHDC1, FLT1, FNDC1, FOXO4,
FRAS1, FREM2, FSTL1, FSTL4, GABRE, GABRG2, GATA4, GATA6, GCM1, GH2, GJA5, GLDC, GNG13, GNRHR, GOLIM4, GOT1L1, GPR63, GPR78, GRAMD2A, GRID2, GRM1, GSTA3, GTF2IP4, HMGA2, HMGB3,
HSD17B1, HSD17B1P1, HSD3B1, HSPB8, HTR5A, IGF2, IL17B, IL6ST, INHA, INPP5A, INSL4, ISM2, ITGAV, ITPR1, JCAD, KANK4, KCNAB1, KCNIP4, KCTD12, KCTD8, KERA, KIAA1217, KISS1, KLHL1, KLHL41,
KTN1, LAMA2, LAMB1, LAMC1, LARGE1, LGALS13, LGALS14, LGR4, LIFR, LIN28B, LRP2, LUZP4, LVRN, MAGEA8, MAN1C1, MAP7D2, MATN2, MATR3, MBNL3, MEST, METTL21C, MORF4L2, MTA3, MUC15, MYH3,
MYH8, MYL1, MYL11, MYOG, MYOM3, NANOG, NANOS3, NCOA3, NECTIN3, NFE2L3, NR5A1, OBSL1, OGN, PAGE4, PAPPA, PAPPA2, PARD3, PCP2, PCP4, PDPN, PEG3, PHLDB2, PLAC1, PLPPR4, POGLUT3,
PPP1R17, PPP4R4, PRKCG, PRKCZ, PRKG1, PRR32, PSG1, PSG11, PSG3, PSG4, PSG5, PSG6, PSG7, PSG8, PSG9, PTPN21, PTPRM, PTPRR, PVALB, PWWP3B, PXDN, RAB15, RAI14, RASA1, RGS8,
RHOBTB1, RIMKLB, RNF215, SECISBP2L, SEL1L, SELENOW, SEMA6A, SFTA3, SH3TC2, SHISA6, SIAH1, SIGLEC6, SKOR1, SLC13A3, SLC13A4, SLC16A4, SLC1A6, SLC20A1, SLC22A11, SLC27A6, SLC40A1, SMAGP, SMARCA1, SMPDL3B, SNCG,
SPG7, SPINK6, SPINT1, SPTLC3, SRL, STAR, STARD4, STRA6, STS, STT3B, SULT2A1, SVEP1, TACC2, TBX3, TCAF1, TEAD3, TENM3, TENT5B, TFAP2C, TFCP2L1, TFPI2, TINAGL1, TINCR, TJP1, TMEM245,
TNNT3, TRIM6, TRPC3, TRPC6, TRPV6, TSPAN6, TSPAN9, TUBB3P2, USP43, VGLL1, VGLL3, VN1R87P, VSIG10, WASHC2A, WASL, WDR19, WNT6, WT1, XAGE2, XAGE3, ZDHHC8BP, ZFAT, ZFPM2, ZNF165, ZNF644
